glucose transporter type 1 deficiency syndrome
Rattus norvegicus, Rat Genome Database disease ontology annotations

A glucose metabolism disease characterized by deficient glucose transport over the blood-brain barrier and reduced glucose availability in the central nervous system that has material basis in mutation in the SLC2A1 gene on chromosome 1p34.2.

Identifier: DOID:0070560
Synonyms: Glucose transport defect, blood-brain barrier; glucose transporter protein syndrome; Glucose transporter type1 (GLUT-1) deficiency; GLUT1 deficiency syndrome; GLUT1DS; PROGRESSIVE EXTRAPYRAMIDAL MOVEMENT DISORDER
Parent terms: is a autosomal genetic disease; is a syndrome; is a glucose metabolism disease
Child terms with annotated genes: glucose transporter type 1 deficiency syndrome 1 (1); dystonia 9 (1); glucose transporter type 1 deficiency syndrome 2 (2)
Evidence codes: ISO sequence orthology

Genes annotated directly (1):
- Slc2a1 (solute carrier family 2 member 1): ISO from CTD PMID:10980529; ISO from ClinVar PMID:10980529; ISO PMID:20382060; 3 more

Further genes annotated to more specific terms (1):
Tbc1d24
